PMC5731705-pone.0189664.s004.xlsx-DN Vs control-GO 0004888
Homo sapiens, Enrichr library Rummagene signatures

Study: PMC5731705
Set type: gene sets mined from supplementary tables of open-access papers
Resource: https://rummagene.com/

Labelled down (34):
SFRP1, GRIK2, F2RL2, NRP2, IGF2R, PLXNA3, GPR153, OXTR, PLXNB3, KIT, GABBR2, MET, PDGFRB, MCOLN1, BDKRB1, IL4R, TYRO3, ABCA1, ROR1, CRIM1, SORT1, ANTXR1, ACVRL1, FZD4, ACVR2A,
ITGA2, CMKLR2, IL7R, EFEMP1, DDR1, PLXNC1, TNFRSF21, PDGFRL, PTGER2
